Copines (CPNE)
Homo sapiens, HGNC gene groups

In molecular biology, copines is a name for the group of human proteins that includes members such as CPNE1, CPNE4, CPNE6, and CPNE8. These are highly conserved, calcium-dependent membrane proteins found in a variety of eukaryotes. The domain structure of these proteins suggests that they may have a role in membrane trafficking in some prokaryotes as well as eukaryotes. References: PMID:26175110.

Identifier: HGNC group 829
Parent terms: subgroup of C2 domain containing

Members (9):
CPNE3, CPNE5, CPNE8, CPNE1, CPNE9, CPNE2, CPNE4, CPNE6, CPNE7
